Organism: Rattus norvegicus
Source: Gene Ontology annotations
Aspect: biological process
Evidence codes: IBA biological aspect of ancestor; IEA electronic annotation; IEP expression pattern; IMP mutant phenotype; ISO sequence orthology; ISS sequence or structural similarity

Genes annotated directly (12):
- Adam17 (ADAM metallopeptidase domain 17): acts upstream of, ISO | involved in, IMP PMID:25232008; IEA; ISO
- Esr1 (estrogen receptor 1): involved in, IMP PMID:17928626; IEA
- Esr2 (estrogen receptor 2): involved in, IMP PMID:17928626; IEA
- Faslg (Fas ligand): involved in, IMP PMID:18471522
- Gper1 (G protein-coupled estrogen receptor 1): involved in, IMP PMID:20445128; IEA; ISO
- Hap1 (huntingtin-associated protein 1): involved in, IMP PMID:12890790
- Hip1r (huntingtin interacting protein 1 related): involved in, IBA; IEA; ISO
- Pde6g (phosphodiesterase 6G): acts upstream of or within, ISO | involved in, IBA; IEA
- Pde6h (phosphodiesterase 6H): acts upstream of or within, ISO | involved in, IBA; IEA
- Shkbp1 (Sh3kbp1 binding protein 1): involved in, ISS; IBA; IEA; ISO
- Sos1 (SOS Ras/Rac guanine nucleotide exchange factor 1): involved in, IEP PMID:8577724
- Tgfb1 (transforming growth factor, beta 1): acts upstream of, ISS; ISO

Genes annotated directly: involved in, IEA; ISO (5):
- Agr2 (anterior gradient 2, protein disulphide isomerase family member)
- Afap1l2 (actin filament associated protein 1-like 2)
- Rala (RAS like proto-oncogene A)
- Sack1b (scaffolding CK1 anchoring protein B)
- Adra2a (adrenoceptor alpha 2A)

Genes annotated directly: involved in, ISO (15):
Neu3, Antxr1, Fbxw7, Mmp9, Plau, Spry2, Ccdc88a, Hip1, Dgkd, Ralb, Agt, Arhgef2, Cnot9, Plaur, Mir29a

GO term: positive regulation of epidermal growth factor receptor signaling pathway
Any process that activates or increases the frequency, rate or extent of epidermal growth factor receptor signaling pathway activity.
Identifier: GO:0045742
Synonyms: positive regulation of EGF receptor signaling pathway; positive regulation of EGF receptor signalling pathway; positive regulation of EGFR signaling pathway; up regulation of epidermal growth factor receptor signaling pathway; up-regulation of epidermal growth factor receptor signaling pathway; upregulation of epidermal growth factor receptor signaling pathway
Parent terms: is a regulation of epidermal growth factor receptor signaling pathway; is a positive regulation of ERBB signaling pathway
Regulates: positively regulates epidermal growth factor receptor signaling pathway
